Compounds and their targets, DGIdb
Organism: Homo sapiens
Each line gives the genes, then the name.

GMNN (DTC); NFE2L2 (DTC) -> TCMDC-125539
GMNN (DTC); NFE2L2 (DTC); BAZ2B (DTC) -> DNDI1417529
GMNN (DTC); PAX8 (DTC) -> TCMDC-123884
GMNN (DTC); POLH (DTC) -> GNF-PF-3725
GMNN (DTC); RAD54L (DTC) -> TCMDC-124395
GMNN (DTC); SMAD3 (DTC); IDH1 (DTC) -> NSC-145669
GMNN (DTC); TARDBP (DTC) -> DNDI1416982
GMNN (DTC); USP1 (DTC) -> OCTYLONIUM
GMNN (DTC); VDR (DTC) -> CHLORACYZINE
GNAS (DTC) -> NSC-50650
GNAS (DTC) -> TDR78826
GNAS (DTC) -> TRIACETIN
GNAS (DTC) -> ETOCARLIDE
GNAS (DTC) -> TETRAETHYLAMMONIUM CHLORIDE
GNAS (DTC) -> 1,3-BIS(3-CHLOROPHENYL)UREA
GNAS (DTC) -> NSC-73753
GNAS (DTC); ATAD5 (DTC) -> GNF-PF-910
GNAS (DTC); ATAD5 (DTC); NFE2L2 (DTC) -> TCMDC-124353
GNAS (DTC); RAB9A (DTC); NPC1 (DTC) -> N-(3,4-DICHLOROPHENYL)BENZAMIDE
GNB3 (PharmGKB); NAT2 (PharmGKB) -> HYDRALAZINE / ISOSORBIDE DINITRATE
GNE (TTD) -> GNE Lipoplex
GNRH1 (TTD) -> CG201
GNRH1 (TTD) -> NAL-GLU
GNRH1 (TdgClinicalTrial) -> NORELIN
GNRH1 (TdgClinicalTrial) -> GNRH PHARMACCINE
GNRHR (TTD) -> PEP-223/CoVaccine HT
GNRHR (TdgClinicalTrial); GNRHR2 (TdgClinicalTrial) -> LUTEINIZING HORMONE-RELEASING HORMONE
GNRHR (agonist; ChEMBL) -> GONADORELIN HYDROCHLORIDE
GNRHR (agonist; ChEMBL) -> LEUPROLIDE MESYLATE
GNRHR (agonist; ChEMBL) -> NAFARELIN ACETATE
GNRHR (agonist; ChEMBL, GuideToPharmacology, NCI); IGFBP1 (NCI) -> BUSERELIN
GNRHR (agonist; ChEMBL, TTD) -> ZOPTARELIN DOXORUBICIN
GNRHR (agonist; GuideToPharmacology) -> ALARELIN
GNRHR (agonist; GuideToPharmacology) -> [125I][TYR5,DALA6,NMELEU7,PRO9-NET]GNRH
GNRHR (agonist; GuideToPharmacology) -> [TYR8]GNRH
GNRHR (agonist; GuideToPharmacology) -> [125I][DES-GLY10,D-ALA6]GNRH N-ETHYLAMIDE
GNRHR (agonist; GuideToPharmacology) -> FERTIRELIN
GNRHR (agonist; GuideToPharmacology) -> [TRP8]GNRH
GNRHR (agonist; GuideToPharmacology) -> [GLN8]GNRH
GNRHR (agonist; GuideToPharmacology) -> DESLORELIN
